# MP:0001502 abnormal circadian rhythm

Organism: Mus musculus
Source: Enrichr library MGI Mammalian Phenotype 2017
Set type: genes associated with a phenotype

Genes (38):
- Vipr2 (vasoactive intestinal peptide receptor 2)
- Mtnr1a (melatonin receptor 1A)
- Drd4 (dopamine receptor D4)
- Nono (non-POU-domain-containing, octamer binding protein)
- Tnc (tenascin C)
- Cadps2 (Ca2+-dependent activator protein for secretion 2)
- Slc18a2 (solute carrier family 18 (vesicular monoamine), member 2)
- Lepr (leptin receptor)
- Clock (clock circadian regulator)
- Gria2 (glutamate receptor, ionotropic, AMPA2 (alpha 2))
- Hrh1 (histamine receptor H1)
- Usf1 (upstream transcription factor 1)
- Bmal1 (basic helix-loop-helix ARNT like 1)
- Crx (cone-rod homeobox)
- Sik3 (SIK family kinase 3)
- Atp1a3 (ATPase, Na+/K+ transporting, alpha 3 polypeptide)
- Atoh7 (atonal bHLH transcription factor 7)
- Dtnbp1 (dystrobrevin binding protein 1)
- Nr2f6 (nuclear receptor subfamily 2, group F, member 6)
- Nox3 (NADPH oxidase 3)
- Per1 (period circadian clock 1)
- Zfhx3 (zinc finger homeobox 3)
- Nos2 (nitric oxide synthase 2, inducible)
- Naglu (alpha-N-acetylglucosaminidase (Sanfilippo disease IIIB))
- Rai1 (retinoic acid induced 1)
- Maged1 (MAGE family member D1)
- App (amyloid beta precursor protein)
- Sfpq (splicing factor proline/glutamine rich (polypyrimidine tract binding protein associated))
- Fbxl21 (F-box and leucine-rich repeat protein 21)
- Opn4 (opsin 4 (melanopsin))
- Nalcn (sodium leak channel, non-selective)
- Idua (iduronidase, alpha-L)
- Crem (cAMP responsive element modulator)
- Pou4f3 (POU domain, class 4, transcription factor 3)
- Oxt (oxytocin)
- Magel2 (MAGE family member L2)
- Fbxl3 (F-box and leucine-rich repeat protein 3)
- Gtf2ird1 (general transcription factor II I repeat domain-containing 1)
